18234966-Table1a
Homo sapiens, Harmonizome dataset GeneSigDB Published Gene Signatures

Study: PMID:18234966
Link: http://genesigdb.org/genesigdb/signaturedetail.jsp?signatureId=18234966-Table1a
Set type: PubMedID
Association: gene-PubMedID associations by PubMedID of publication reporting gene signature
Measurement: association by data aggregation

Genes (26):
AVPR2, BTBD1, CA1, CLEC4M, CSN1S1, EBI3, EGR2, ELAVL3, FOXN1, GNAS, IAPP, IFNA1, ITGB7, MED1, MSH5, NFATC2IP, OLR1, PIK3AP1, PIP, PKLR, SH3PXD2A, SLC16A8, SLC38A4, TP53, TPCN1,
UBC
